Organism: Homo sapiens
Source: miEAA, GO Annotations indirect mature

microRNAs (97):
- hsa-miR-106b-5p
- hsa-miR-3605-3p
- hsa-miR-6124
- hsa-miR-4698
- hsa-miR-4784
- hsa-miR-1287-5p
- hsa-miR-194-3p
- hsa-miR-3144-5p
- hsa-miR-378a-3p
- hsa-miR-30a-5p
- hsa-miR-2278
- hsa-miR-124-3p
- hsa-miR-34a-5p
- hsa-miR-8063
- hsa-miR-5194
- hsa-miR-192-5p
- hsa-miR-30c-5p
- hsa-miR-210-5p
- hsa-miR-129-5p
- hsa-miR-320a-3p
- hsa-miR-615-3p
- hsa-miR-8073
- hsa-miR-624-3p
- hsa-miR-377-5p
- hsa-miR-6851-3p
- hsa-miR-320c
- hsa-miR-7845-5p
- hsa-miR-3148
- hsa-miR-96-5p
- hsa-miR-215-5p
- hsa-miR-5693
- hsa-miR-6086
- hsa-miR-4519
- hsa-miR-6799-3p
- hsa-miR-6734-5p
- hsa-miR-3184-5p
- hsa-miR-1301-3p
- hsa-miR-942-3p
- hsa-miR-328-3p
- hsa-miR-3135b
- hsa-miR-4328
- hsa-miR-98-5p
- hsa-miR-17-3p
- hsa-miR-1250-3p
- hsa-miR-4475
- hsa-miR-7111-5p
- hsa-miR-1226-5p
- hsa-miR-423-5p
- hsa-miR-6731-5p
- hsa-miR-548e-5p
- hsa-miR-8085
- hsa-miR-181a-5p
- hsa-miR-1-3p
- hsa-miR-1914-3p
- hsa-miR-744-5p
- hsa-miR-204-5p
- hsa-miR-877-3p
- hsa-miR-4526
- hsa-miR-3150b-3p
- hsa-miR-6775-3p
- hsa-miR-138-5p
- hsa-miR-6834-5p
- hsa-miR-506-3p
- hsa-miR-3175
- hsa-miR-3936
- hsa-miR-1291
- hsa-miR-26b-5p
- hsa-miR-320b
- hsa-miR-9-5p
- hsa-miR-155-5p
- hsa-miR-6870-5p
- hsa-miR-5681b
- hsa-miR-4668-5p
- hsa-miR-3660
- hsa-miR-4723-5p
- hsa-miR-4272
- hsa-miR-6738-5p
- hsa-miR-423-3p
- hsa-miR-6801-3p
- hsa-miR-134-5p
- hsa-miR-3613-3p
- hsa-miR-122-5p
- hsa-miR-6809-5p
- hsa-miR-16-5p
- hsa-miR-10a-5p
- hsa-miR-3173-5p
- hsa-miR-221-5p
- hsa-miR-335-5p
- hsa-miR-4716-3p
- hsa-miR-6810-3p
- hsa-miR-875-3p
- hsa-miR-3616-3p
- hsa-miR-5698
- hsa-miR-4728-5p
- hsa-miR-628-5p
- hsa-miR-296-5p
- hsa-miR-6794-5p

microRNA set: cellular response to muramyl dipeptide (GO:0071225)
